# Werner syndrome

Organism: Xenopus laevis
Source: Alliance of Genome Resources disease annotations
Evidence codes: IEA electronic annotation

A progeroid syndrome characterized by premature aging and age-related phenotypes such as atherosclerosis, arteriosclerosis, cataracts, osteoporosis, soft tissue calcification, premature thinning, graying, and loss of hair, as well as a high incidence of some types of cancers and that has material basis in mutations in the WRN gene, on chromosome 8.

Associated genes (3):
- lmna.L (lamin A/C L homeolog): implicated via orthology, IEA based on LMNA (Hsa)
- lmna.S (lamin A/C S homeolog): implicated via orthology, IEA based on LMNA (Hsa)
- wrn.L (Werner syndrome, RecQ helicase-like L homeolog): implicated via orthology, IEA based on WRN (Hsa)

Identifier: DOID:5688
Synonyms: adult premature ageing syndrome; adult premature aging syndrome; adult progeria; Werner's syndrome; Werners syndrome; WRN
Parent terms: is a autosomal recessive disease; is a progeroid syndrome; is a Premature Aging; is a DNA Repair-Deficiency Disorders
